Organism: Xenopus tropicalis
Source: Gene Ontology annotations
Aspect: biological process
Evidence codes: ISS sequence or structural similarity

Genes annotated directly (1):
- irx1 (iroquois homeobox 1): acts upstream of or within, ISS

GO term: specification of pronephric tubule identity
The process in which the tubules arranged along the proximal/distal axis of the pronephric nephron acquire their identity.
Identifier: GO:0039005
Parent terms: is a specification of nephron tubule identity; part of pronephric nephron tubule morphogenesis
